PMC9005964-DataSheet 1.xlsx-Sheet1-AKT AKT1
Homo sapiens, Enrichr library Rummagene kinases

Study: PMC9005964
Set type: gene sets mined from supplementary tables of open-access papers
Resource: https://rummagene.com/

Genes (11):
- AKT1 (AKT serine/threonine kinase 1)
- CCND1 (cyclin D1)
- CDKN2A (cyclin dependent kinase inhibitor 2A)
- CHUK (component of inhibitor of nuclear factor kappa B kinase complex)
- EGF (epidermal growth factor)
- FZD6 (frizzled class receptor 6)
- HSP90AA1 (heat shock protein 90 alpha family class A member 1)
- HSP90AA4P (heat shock protein 90 alpha family class A member 4, pseudogene)
- IGF1R (insulin like growth factor 1 receptor)
- RAB7B (RAB7B, member RAS oncogene family)
- SP1 (Sp1 transcription factor)
